# motor activity (GO:0003774)

Organism: Danio rerio
Source: FishEnrichr library GO Molecular Function 2018
Set type: genes annotated to a Gene Ontology molecular function

Genes (54):
lrriq1 kif13ba dnal1 kif1ab kifc3 kif3b kif26ba si:dkey-26i13 si:ch73-375g18 kif1b si:dkey-96l17 kif26aa kif26bb si:ch211-257p13 kif26ab kif3cb kif13a kif17 kif5ab kif5ba kif1c kif20ba kif1aa cenpe kif4
kif7 zgc:56231 kif21b kif20a lrrc23 kif23 kif16bb kif22 kif20bb kifc1 stard9 kif5bb si:ch211-63b16 kif19 kif2c kif6 kif11 kif3a kif21a kif13bb kif25 kif14 kif15 lrrcc1 kif5aa
kif2a kif5c kif16ba kif18a
